Arhgap1
Mus musculus, miEAA, NPInter mature

microRNAs (7):
- mmu-miR-10b-3p
- mmu-miR-1199-5p
- mmu-miR-1933-3p
- mmu-miR-1936
- mmu-miR-28a-3p
- mmu-miR-679-5p
- mmu-miR-683
